# midgut cell line

Organism: Homo sapiens
Source: Harmonizome dataset TISSUES Text-mining Tissue Protein Expression Evidence Scores
Set type: tissue
Association: protein-tissue associations from automated text-mining of biomedical literature
Measurement: association by text-mining

Genes (9):
MAN2A1, AHRR, RACK1, POLI, GSTA3, GSTA4, GSTA2, GSTA1, CASP3
